camera-type eye morphogenesis (GO:0048593)
Rattus norvegicus, miEAA, GO Annotations indirect mature

microRNAs (8):
rno-miR-433-3p, rno-miR-21-5p, rno-miR-203a-3p, rno-miR-29a-3p, rno-miR-150-5p, rno-miR-30b-5p, rno-miR-206-3p, rno-miR-29b-3p
